microRNA: hsa-miR-1182
Species: Homo sapiens
Database: DIANA-TarBase v9

Targets supported by Luciferase Reporter Assay (1):
TERT

Targets supported by PAR-CLIP (84):
CPNE4, PASD1, PABIR2, ZNF460, FECH, MT-ND1, PA2G4, TNRC6A, CENPV, BRD8, COX14, SHMT2, SRCIN1, RACGAP1, PINK1, CEBPG, ZNF791, PSMB3, H3C10, SLC18A3, CDK2AP2, VCP, LIN7C, MAST4, SLC7A5,
SESN2, SMC1A, ESD, ADNP, HOXA3, KCTD12, TMEM97, H2AC21, LINC02693, ZFP91, PGAM1, PAXX, RTL8A, CSNK1A1, TTC33, FOXP4, STIP1, APP, H2BC5, PNRC1, HAPSTR1, CCDC71L, ZNF426, INIP, CCSAP,
SMARCD1, TNKS2, MSL2, SNU13, C2orf42, UBA2, WWTR1, PLK1, FANCA, SINHCAF, H2AC6, TAB2, TMEM138, CDC7, PHF19, HMGXB4, COPZ1, ZNF324, ZNF703, GPR45, SEC24A, KLF2, MRPL17, H2BC4, EIF4ENIF1,
ZBTB40, VPS72, LGALS3BP, NEFL, RACK1, CNTFR, CLTC, EIF2S2, BRD2
